Organism: Homo sapiens
Source: Probes & Drugs

Targets (8):
- FFP: biochemical pActivity 4.7
- POLB (DNA polymerase beta): biochemical pActivity 4.4
- HPGD (15-hydroxyprostaglandin dehydrogenase): biochemical pActivity 4.5
- MEN1 (menin 1): biochemical pActivity 4.7
- RORC (RAR related orphan receptor C): biochemical pActivity 6.1
- MAPT (microtubule associated protein tau): biochemical pActivity 4.6
- KMT2A (lysine methyltransferase 2A): biochemical pActivity 4.7
- ALDH1A1 (aldehyde dehydrogenase 1 family member A1): biochemical pActivity 4.55

Compound: WAY-312504
